Organism: Homo sapiens
Source: Gene Ontology annotations
Aspect: molecular function
Evidence codes: IBA biological aspect of ancestor

Genes annotated directly (2):
- RBM41 (RNA binding motif protein 41): enables, IBA
- RNPC3 (RNA binding region (RNP1, RRM) containing 3): enables, IBA

GO term: U12 snRNA binding
Binding to a U12 small nuclear RNA (U12 snRNA).
Identifier: GO:0030626
Parent terms: is a snRNA binding
